Organism: Homo sapiens
Source: Harmonizome dataset Pathway Commons Protein-Protein Interactions
Set type: interacting protein
Association: protein-protein associations from low-throughput or high-throughput protein-protein interaction data
Measurement: association by data aggregation

Genes (63):
AKR1B1 ARHGAP35 ARID1A ARNT2 ATF7 BCL11A BCL6 CACNA1A DDX6 DNAH9 DROSHA E2F3 EBF1 EHMT1 EIF2AK3 EIF4ENIF1 ELF1 EPHB6 ERCC5 HDAC4 HDAC5 HDAC9 HELZ2 HNF1A HSF4
IDI2 KDM2A KIF13B KMT2B LPAR2 LPAR4 LSM1 MAPK8IP3 MED23 MTMR6 NCOR2 NKRF OLA1 OSBPL1A PANX3 PARP12 PCDH9 PLPP3 POU2F3 PPARGC1A PPP1CA SAE1 SENP7 SIN3A SMO
SPEN SPTLC2 TBL1XR1 TNFRSF8 TRAF3IP3 TRIB3 UTP6 WDR35 WNK4 WNT16 YY1 ZMYND8 ZNF443

Gene list: CSMD1
CUB and Sushi multiple domains 1.  (NCBI Entrez Gene Database, 64478)
Link: http://www.ncbi.nlm.nih.gov/gene/64478
